# GO0016080 synaptic vesicle targeting

Organism: Mus musculus
Source: miEAA, miRWalk GO mature

microRNAs (5):
mmu-miR-758-3p, mmu-miR-30e-5p, mmu-miR-9-5p, mmu-miR-24-3p, mmu-miR-340-5p
